microRNA set: HNRNPC
Species: Homo sapiens
Database: miEAA, NPInter precursor

microRNAs (2):
- hsa-mir-30c-1
- hsa-mir-320a
